# sinapinic acid

Organism: Homo sapiens
Source: Harmonizome dataset CTD Gene-Chemical Interactions
Set type: chemical
Association: gene-chemical associations by manual literature curation
Measurement: association by literature curation

Genes (7):
- G6PD (glucose-6-phosphate dehydrogenase)
- NFKB1 (nuclear factor kappa B subunit 1)
- NFKBIA (NFKB inhibitor alpha)
- NOS2 (nitric oxide synthase 2)
- PGD (phosphogluconate dehydrogenase)
- PTGS2 (prostaglandin-endoperoxide synthase 2)
- RELA (RELA proto-oncogene, NF-kB subunit)

Link: http://ctdbase.org/detail.go?type=chem&acc=C073734
